Compounds and their targets, DGIdb
Organism: Homo sapiens

PAMOIC ACID: FEN1 (DTC); GPR35 (agonist; GuideToPharmacology)
4-BENZAMIDOPHENYLSTIBONIC ACID: FEN1 (DTC); POLK (DTC)
GNF-PF-2936: FEN1 (DTC); RACGAP1 (DTC); GMNN (DTC)
DNDI1417331: FEN1 (DTC); RAD52 (DTC); RAD54L (DTC)
SRT-1720: FEN1 (DTC); SIRT1 (DTC)
DS21360717: FER (inhibitor; GuideToPharmacology)
2,4-DIISOVALERYL PHLOROGLUCINOL: FFAR1 (DTC)
DIDODECANOYLPHLOROGLUCINOL: FFAR1 (DTC)
2,4-DIISOBUTYRYL PHLOROGLUCINOL: FFAR1 (DTC)
AM-1638: FFAR1 (DTC)
P11187: FFAR1 (TTD)
JTT-851: FFAR1 (TTD)
LY-2881835: FFAR1 (TTD)
P-1736: FFAR1 (TTD)
FASIGLIFAM: FFAR1 (agonist, positive modulator; ChEMBL, GuideToPharmacology, TTD)
LY2881835: FFAR1 (agonist; ChEMBL)
TUG-424: FFAR1 (agonist; DTC, GuideToPharmacology)
AMG-837: FFAR1 (agonist; DTC, GuideToPharmacology)
MEDICA 16: FFAR1 (agonist; GuideToPharmacology)
COMPOUND 4 [PMID: 27074625]: FFAR1 (agonist; GuideToPharmacology)
TUG-905: FFAR1 (agonist; GuideToPharmacology)
COMPOUND B [PMID:18477808]: FFAR1 (agonist; GuideToPharmacology)
TUG-770: FFAR1 (agonist; GuideToPharmacology)
HWL-088: FFAR1 (agonist; GuideToPharmacology)
PALMITATE: FFAR1 (agonist; GuideToPharmacology); ESR1 (DTC)
GW1100: FFAR1 (inhibitor; GuideToPharmacology)
HL-018: FFAR2 (TTD)
(S)-4-CMTB: FFAR2 (agonist; GuideToPharmacology)
TUG-1375: FFAR2 (agonist; GuideToPharmacology)
TRANS-2-METHYLCROTONIC ACID: FFAR2 (agonist; GuideToPharmacology)
CPTB: FFAR2 (agonist; GuideToPharmacology)
1-METHYLCYCLOPROPANECARBOXYLIC ACID: FFAR2 (agonist; GuideToPharmacology); FFAR3 (agonist; GuideToPharmacology)
PROPIONIC ACID: FFAR2 (agonist; GuideToPharmacology); FFAR3 (agonist; GuideToPharmacology)
N-VALERIC ACID: FFAR2 (agonist; GuideToPharmacology); FFAR3 (agonist; GuideToPharmacology)
GLPG-0974: FFAR2 (inhibitor; ChEMBL)
CATPB: FFAR2 (inhibitor; GuideToPharmacology)
TUG-2304: FFAR2 (inhibitor; GuideToPharmacology)
GLPG0974: FFAR2 (inhibitor; GuideToPharmacology, TTD)
AMG7703: FFAR2 (modulator; GuideToPharmacology)
ACETATE: FFAR3 (agonist; GuideToPharmacology); FFAR2 (agonist; GuideToPharmacology)
